Phenotype: myelination in peripheral nervous system
Species: Danio rerio
Database: ZFIN single-gene phenotypes, by affected structure or process
Description: The process in which neuronal axons and dendrites become coated with a segmented lipid-rich sheath (myelin) to enable faster and more energetically efficient conduction of electrical impulses. The sheath is formed by the cell membranes of Schwann cells in the peripheral nervous system. Adjacent myelin segments are separated by a non-myelinated stretch of axon called a node of Ranvier.
Identifier: GO:0022011
Synonyms: peripheral nervous system myelination
Parent terms: is a peripheral nervous system axon ensheathment; is a myelination; part of Schwann cell development
Child terms with annotated genes: peripheral nervous system myelin maintenance (1); peripheral nervous system myelin formation (1)
Aspect: biological process

Genes whose perturbation gives this phenotype (6):
- adgrg6 (adhesion G protein-coupled receptor G6): (decreased occurrence) adgrg6<st49/st49> ZDB-PUB-130710-80
- bace1 (beta-secretase 1): (decreased occurrence) bace1<mde291/mde291>; ue101Tg; ue102Tg ZDB-PUB-130226-1
- ndrg4 (NDRG family member 4): (disrupted) WT + CRISPR1-ndrg4 ZDB-PUB-161203-13
- pard3ab (par-3 family cell polarity regulator alpha, b): (process quality) vu12Tg; vu234Tg + MO1-pard3ab ZDB-PUB-111201-4; (process quality) vu12Tg; vu234Tg + MO6-pard3ab ZDB-PUB-111201-4
- sec63 (SEC63 homolog, protein translocation regulator): (disrupted) sec63<st67/st67> ZDB-PUB-120807-44
- slc25a17 (solute carrier family 25 member 17): (disrupted) ck1Tg + MO2-slc25a17 ZDB-PUB-190613-5

Further genes annotated to more specific terms (2):
nrg1, tuba8l3
